# NADPH-hemoprotein reductase activity

Organism: Candida tropicalis MYA-3404
Source: Gene Ontology annotations
Aspect: molecular function
Evidence codes: IEA electronic annotation

Catalysis of the reaction: NADPH + H+ + n oxidized hemoprotein = NADP+ + n reduced hemoprotein.

Genes annotated directly (1):
- NCP1 (Ncp1p): enables, IEA

Identifier: GO:0003958
Synonyms: NADPH-ferrihemoprotein reductase activity; NADPH:cytochrome c reductase activity; NADPH:cytochrome P450 reductase activity
Parent terms: is a oxidoreductase activity, acting on NAD(P)H, heme protein as acceptor
